Gene list: Helicase C
Organism: Homo sapiens
Source: Enrichr library Pfam InterPro Domains
Set type: genes whose proteins contain a domain or belong to a family
Resource: ftp://ftp.ebi.ac.uk/pub/databases/interpro/

Genes (98):
- ASCC3 (activating signal cointegrator 1 complex subunit 3)
- ATRX (ATRX chromatin remodeler)
- BLM (BLM RecQ like helicase)
- BTAF1 (B-TFIID TATA-box binding protein associated factor 1)
- CHD1 (chromodomain helicase DNA binding protein 1)
- CHD1L (chromodomain helicase DNA binding protein 1 like)
- CHD2 (chromodomain helicase DNA binding protein 2)
- CHD3 (chromodomain helicase DNA binding protein 3)
- CHD5 (chromodomain helicase DNA binding protein 5)
- CHD6 (chromodomain helicase DNA binding protein 6)
- CHD7 (chromodomain helicase DNA binding protein 7)
- CHD8 (chromodomain helicase DNA binding protein 8)
- CHD9 (chromodomain helicase DNA binding protein 9)
- DDX1 (DEAD-box helicase 1)
- DDX10 (DEAD-box helicase 10)
- DDX18 (DEAD-box helicase 18)
- DDX19A (DEAD-box helicase 19A)
- DDX19B (DEAD-box helicase 19B)
- DDX20 (DEAD-box helicase 20)
- DDX21 (DExD-box helicase 21)
- DDX23 (DEAD-box helicase 23)
- DDX24 (DEAD-box helicase 24)
- DDX25 (DEAD-box helicase 25)
- DDX27 (DEAD-box helicase 27)
- DDX28 (DEAD-box helicase 28)
- DDX31 (DEAD-box helicase 31)
- DDX39A (DExD-box helicase 39A)
- DDX39B (DExD-box helicase 39B)
- DDX3X (DEAD-box helicase 3 X-linked)
- DDX3Y (DEAD-box helicase 3 Y-linked)
- DDX4 (DEAD-box helicase 4)
- DDX41 (DEAD-box helicase 41)
- DDX42 (DEAD-box helicase 42)
- DDX43 (DEAD-box helicase 43)
- DDX46 (DEAD-box helicase 46)
- DDX47 (DEAD-box helicase 47)
- DDX49 (DEAD-box helicase 49)
- DDX5 (DEAD-box helicase 5)
- DDX50 (DExD-box helicase 50)
- DDX51 (DEAD-box helicase 51)
- DDX52 (DExD-box helicase 52)
- DDX53 (DEAD-box helicase 53)
- DDX54 (DEAD-box helicase 54)
- DDX56 (DEAD-box helicase 56)
- DDX59 (DEAD-box helicase 59)
- DDX6 (DEAD-box helicase 6)
- DDX60 (DExD/H-box helicase 60)
- DHX15 (DEAH-box helicase 15)
- DHX16 (DEAH-box helicase 16)
- DHX29 (DExH-box helicase 29)
- DHX30 (DExH-box helicase 30)
- DHX33 (DEAH-box helicase 33)
- DHX34 (DExH-box helicase 34)
- DHX35 (DEAH-box helicase 35)
- DHX37 (DEAH-box helicase 37)
- DHX38 (DEAH-box helicase 38)
- DHX40 (DEAH-box helicase 40)
- DHX57 (DExH-box helicase 57)
- DHX58 (DExH-box helicase 58)
- DHX8 (DEAH-box helicase 8)
- DHX9 (DExH-box helicase 9)
- DICER1 (dicer 1, ribonuclease III)
- EIF4A1 (eukaryotic translation initiation factor 4A1)
- EIF4A2 (eukaryotic translation initiation factor 4A2)
- EIF4A3 (eukaryotic translation initiation factor 4A3)
- EP400 (E1A binding protein p400)
- ERCC3 (ERCC excision repair 3, TFIIH core complex helicase subunit)
- ERCC6 (ERCC excision repair 6, chromatin remodeling factor)
- ERCC6L (ERCC excision repair 6 like DNA helicase)
- ERCC6L2 (ERCC excision repair 6 like 2)
- FANCM (FA complementation group M)
- HELLS (helicase, lymphoid specific)
- HELQ (helicase, POLQ like)
- HFM1 (helicase for meiosis 1)
- HLTF (helicase like transcription factor)
- IFIH1 (interferon induced with helicase C domain 1)
- INO80 (INO80 complex ATPase subunit)
- IPR001650
- MTREX (Mtr4 exosome RNA helicase)
- RAD54B (RAD54 homolog B)
- RAD54L (RAD54 like)
- RECQL (RecQ like helicase)
- RECQL4 (RecQ like helicase 4)
- RECQL5 (RecQ like helicase 5)
- RIGI (RNA sensor RIG-I)
- SHPRH (SNF2 histone linker PHD RING helicase)
- SKIC2 (SKI2 subunit of superkiller complex)
- SMARCA1 (SNF2 related chromatin remodeling ATPase 1)
- SMARCA4 (SWI/SNF related BAF chromatin remodeling complex subunit ATPase 4)
- SMARCA5 (SNF2 related chromatin remodeling ATPase 5)
- SMARCAD1 (SNF2 related chromatin remodeling ATPase with DExD box 1)
- SMARCAL1 (SNF2 related chromatin remodeling annealing helicase 1)
- SNRNP200 (small nuclear ribonucleoprotein U5 subunit 200)
- SRCAP (Snf2 related CREBBP activator protein)
- SUPV3L1 (Suv3 like RNA helicase)
- TTF2 (transcription termination factor 2)
- WRN (WRN RecQ like helicase)
- ZRANB3 (zinc finger RANBP2-type containing 3)
